GO term: NACHT domain binding
Species: Sus scrofa
Database: Gene Ontology annotations
Description: Binding to a NACHT (NAIP, CIITA, HET-E and TP1) domain. The NACHT domain consists of seven distinct conserved motifs, including an ATP/GTPase specific P-loop, a Mg2+-binding site and five more specific motifs.
Identifier: GO:0032089
Parent terms: is a protein domain specific binding
Aspect: molecular function
Evidence codes: IEA electronic annotation

Genes annotated directly (1):
- TRIM16 (tripartite motif containing 16): enables, IEA
